Set: MP:0002957 increased intestinal adenocarcinoma incidence
Species: Mus musculus
Database: Enrichr library MGI Mammalian Phenotype 2017
Set type: genes associated with a phenotype

Genes (15):
- Dcc (DCC netrin 1 receptor)
- Bub1b (BUB1B, mitotic checkpoint serine/threonine kinase)
- Ctnnb1 (catenin beta 1)
- Gnai2 (G protein subunit alpha i2)
- Il10 (interleukin 10)
- Mlh1 (mutL homolog 1)
- Msh2 (mutS homolog 2)
- Msh3 (mutS homolog 3)
- Muc2 (mucin 2)
- Pold1 (polymerase (DNA directed), delta 1, catalytic subunit)
- Pole (polymerase (DNA directed), epsilon)
- Ppard (peroxisome proliferator activator receptor delta)
- Rassf1 (Ras association (RalGDS/AF-6) domain family member 1)
- Smad3 (SMAD family member 3)
- Tnk1 (tyrosine kinase, non-receptor, 1)
